# pronucleus

Organism: Gallus gallus
Source: Gene Ontology annotations
Aspect: cellular component
Evidence codes: IEA electronic annotation

The nucleus of either the ovum or the spermatozoon following fertilization. Thus, in the fertilized ovum, there are two pronuclei, one originating from the ovum, the other from the spermatozoon that brought about fertilization; they approach each other, but do not fuse until just before the first cleavage, when each pronucleus loses its membrane to release its contents.

Genes annotated directly: located in, IEA (7):
CENPF, EED, HNF1A, HSF1, LOC101749377, PLCZ1, TBP

Further genes annotated to more specific terms (6):
METTL23, AKAP8, CCNA2, CBX1, TET3, RIF1

Identifier: GO:0045120
Parent terms: is a nucleus
Child terms with annotated genes: female pronucleus (7); male pronucleus (6)
